Organism: Canis lupus familiaris
Source: Gene Ontology annotations
Aspect: biological process
Evidence codes: IEA electronic annotation

Genes annotated directly (2):
- SLC25A42 (solute carrier family 25 member 42): involved in, IEA
- SLC25A17 (solute carrier family 25 member 17): involved in, IEA

GO term: AMP transport
The directed movement of AMP, adenosine monophosphate, into, out of or within a cell, or between cells, by means of some agent such as a transporter or pore.
Identifier: GO:0080121
Synonyms: adenosine monophosphate transport
Parent terms: is a purine ribonucleotide transport; is a adenine nucleotide transport
